Disease: Hereditary spherocytosis
Species: Homo sapiens
Database: DisGeNET, all sources
UMLS: C0037889
Class: Disease or Syndrome

Score 0.3 or more (8):
SPTB SLC4A1 ANK1 EPB42 SPTA1 CAD DHODH UMPS

Score 0.1 to 0.3 (1):
- KLF1 (KLF transcription factor 1)

Score below 0.1, mostly text-mined (44):
G6PD, ACTB, UGT1A1, HFE, RN7SL263P, CD47, GYPA, GYPB, HK1, TBP, UGT1A10, UGT1A8, UGT1A7, UGT1A6, UGT1A4, APC, AQP1, CASR, CD44, CD55, DHFR, DMTN, FGFR1, FOLH1, GAPDH,
GSR, GYPE, JAK2, BCAM, MPP1, PGK1, RPS19, SPRR2A, PRDX2, TNF, ST8SIA4, ABCB11, GOLM1, SLC26A6, MINDY4, SLC26A7, SLC26A8, EMC10, EMSLR
